Gene list: PMC4148445-ppat.1004345.s004.xlsx-Supplementary Table S2 293 UP i-Gene Symbol
Species: Homo sapiens
Database: Enrichr library Rummagene signatures
Study: PMC4148445
Set type: gene sets mined from supplementary tables of open-access papers
Resource: https://rummagene.com/

Labelled up (196):
ABCC6, ACP3, ACVR1C, ADAMTS1, ADAMTS6, ADGRD1, AFAP1, AIF1, ALG14, ARHGAP32, ARHGEF10L, ARMCX2, ARSA, ASF1B, ASPH, ASRGL1, BACE2, BAG4, BCAT1, BEX4, CACNG6, CATSPER2, CCDC152, CCL15, CCL23,
CD9, CDT1, CEP83, CHD7, CKS2, CLEC4D, CMTM4, CNTLN, COBLL1, COPA, CPED1, CXCL1, CXCL2, CXCL3, CXXC5, CYP2E1, DACH1, DAGLB, DBN1, DCBLD2, DDX28, DPH6, DTX1, DUT, EPS8,
ETNK1, EXPH5, F2RL1, FES, FGD6, FKBP1A, FKBP1C, FLVCR1, FMNL3, GHRL, GNAI1, GON7, GPR162, GPR55, GPR82, GPR84, HDAC9, HDDC2, HDLBP, HOOK1, HORMAD1, HRH4, IFNAR1, IFTAP, IL23A,
KANSL1, KCNJ10, KCNMA1, KIF13A, KIT, KLF5, KRT23, LARP1B, LDB2, LGALS12, LIN7A, LMOD3, LPAR1, LPAR2, LPGAT1, LRRC28, LRRC37A, LRRC37A2, LRRC37A3, LRRC37B, LRRCC1, MBD5, MDFIC, MICAL3, MMP25,
MMP28, NBEA, NCAM1, NCAPH2, NEFH, NEFL, NEGR1, NFYA, NHS, NID1, NIPAL2, NR1H3, NRCAM, NT5E, OLIG1, OLIG2, ORAI2, OSBPL1A, P2RX1, PARVG, PCMTD1, PDIA5, PDK3, PGAP6, PLAUR,
PLEKHA7, PNKD, PPARA, PPFIA4, PRICKLE1, PRMT3, PRSS33, PTX3, PUDP, RABL6, RBM11, RBP7, ROBO1, RPS6KA2, SAC3D1, SCN3A, SCO2, SH3RF1, SH3RF3, SH3TC1, SIGLEC10, SIGLEC11, SIGLEC14, SIGLEC16, SIGLEC5,
SIN3B, SIRPB1, SIRPG, SLC2A5, SLC35A2, SLC35G1, SLC44A5, SLC49A4, SLC6A12, SMPD3, SORD, SOWAHC, SPATA20, SPATS2, SPON1, SPRED1, SSPN, ST6GALNAC3, STAB1, STAT5B, STXBP5, TCAIM, TDRD9, TMEM144, TMEM45B,
TMEM80, TMEM88, TMTC2, TNFSF15, TOR1AIP2, TRNT1, TXLNB, UBE2J1, UBE2Q1, UPB1, VEGFA, VSIG1, ZBED3, ZBTB47, ZC3H12C, ZDHHC21, ZNF160, ZNF347, ZNF473, ZNF665, ZNF839
